Organism: Mus musculus
Source: miEAA, GO Annotations indirect mature

microRNAs (112):
mmu-let-7b-5p mmu-miR-106a-5p mmu-miR-106b-5p mmu-miR-1192 mmu-miR-1195 mmu-miR-1199-5p mmu-miR-122-5p mmu-miR-124-3p mmu-miR-1264-3p mmu-miR-130a-3p mmu-miR-133a-3p mmu-miR-133a-5p mmu-miR-136-5p mmu-miR-139-5p mmu-miR-141-3p mmu-miR-145a-5p mmu-miR-146a-3p mmu-miR-146a-5p mmu-miR-146b-5p mmu-miR-155-5p mmu-miR-15a-5p mmu-miR-16-5p mmu-miR-17-5p mmu-miR-181a-5p mmu-miR-1894-5p
mmu-miR-195a-5p mmu-miR-199a-5p mmu-miR-19a-3p mmu-miR-19b-3p mmu-miR-1a-3p mmu-miR-200b-3p mmu-miR-200c-3p mmu-miR-206-3p mmu-miR-20a-5p mmu-miR-20b-5p mmu-miR-210-3p mmu-miR-21a-5p mmu-miR-223-3p mmu-miR-24-3p mmu-miR-26a-5p mmu-miR-27a-3p mmu-miR-27b-3p mmu-miR-297a-5p mmu-miR-297b-3p mmu-miR-297b-5p mmu-miR-297c-5p mmu-miR-298-5p mmu-miR-29b-1-5p mmu-miR-3065-5p mmu-miR-3069-3p
mmu-miR-3089-5p mmu-miR-3095-3p mmu-miR-30e-5p mmu-miR-324-3p mmu-miR-326-3p mmu-miR-327 mmu-miR-329-3p mmu-miR-330-5p mmu-miR-335-3p mmu-miR-338-3p mmu-miR-340-5p mmu-miR-3473c mmu-miR-34a-3p mmu-miR-34a-5p mmu-miR-34b-3p mmu-miR-34c-5p mmu-miR-362-3p mmu-miR-370-3p mmu-miR-375-3p mmu-miR-378a-3p mmu-miR-380-3p mmu-miR-3971 mmu-miR-425-5p mmu-miR-466a-3p mmu-miR-466d-3p
mmu-miR-466d-5p mmu-miR-466e-3p mmu-miR-466f-3p mmu-miR-466h-5p mmu-miR-466i-3p mmu-miR-466i-5p mmu-miR-466j mmu-miR-466k mmu-miR-466l-3p mmu-miR-466l-5p mmu-miR-466m-5p mmu-miR-466n-3p mmu-miR-466n-5p mmu-miR-467f mmu-miR-467g mmu-miR-494-3p mmu-miR-495-3p mmu-miR-497a-5p mmu-miR-503-5p mmu-miR-5101 mmu-miR-5110 mmu-miR-5113 mmu-miR-5135 mmu-miR-540-3p mmu-miR-669m-3p
mmu-miR-669m-5p mmu-miR-686 mmu-miR-690 mmu-miR-696 mmu-miR-709 mmu-miR-741-3p mmu-miR-758-3p mmu-miR-760-5p mmu-miR-7b-5p mmu-miR-9-5p mmu-miR-92a-3p mmu-miR-93-5p

microRNA set: positive regulation of cardiac muscle cell proliferation (GO:0060045)
